DNA ligase activity (GO:0003909)
Mus musculus, miEAA, GO Annotations indirect mature

microRNAs (5):
mmu-miR-129-5p, mmu-miR-30e-5p, mmu-miR-686, mmu-miR-328-3p, mmu-miR-124-3p
